microtubule cytoskeleton organization
Arabidopsis thaliana, Gene Ontology annotations

A process that is carried out at the cellular level which results in the assembly, arrangement of constituent parts, or disassembly of cytoskeletal structures comprising microtubules and their associated proteins.

Identifier: GO:0000226
Synonyms: microtubule cytoskeleton organisation
Parent terms: is a cytoskeleton organization; is a microtubule-based process
Child terms with annotated genes: microtubule bundle formation (10); microtubule nucleation (14); spindle organization (64); radial microtubular system formation (2); establishment or maintenance of microtubule cytoskeleton polarity (1); microtubule organizing center organization (3); microtubule polymerization or depolymerization (26); cytoplasmic microtubule organization (53); microtubule severing (7); establishment of spindle localization (10); phragmoplast microtubule organization (6); microtubule cytoskeleton organization involved in mitosis (33)
Aspect: biological process
Evidence codes: IBA biological aspect of ancestor; IEA electronic annotation; IMP mutant phenotype; ISS sequence or structural similarity; TAS traceable author statement

Genes annotated directly (28):
- AN (NAD(P)-binding Rossmann-fold superfamily protein): acts upstream of or within, IMP PMID:11889033 | involved in, IEA; IBA
- AT1G08760 (GPI-anchored adhesin-like protein, putative (DUF936)): involved in, IMP PMID:29133465
- AT1G23790 (dicer-like protein (DUF936)): involved in, IMP PMID:29133465
- AT1G70340 (dicer-like protein (DUF936)): involved in, IMP PMID:29133465
- AT2G31920 (elongation factor 1-delta, putative (DUF936)): involved in, ISS
- AT3G14170 (hypothetical protein (DUF936)): involved in, IMP PMID:29133465
- AT3G16800 (Protein phosphatase 2C family protein): acts upstream of or within, IMP PMID:28011693
- AT3G19610 (hypothetical protein (DUF936)): involved in, ISS
- AT4G03260 (Outer arm dynein light chain 1 protein): acts upstream of or within, IMP PMID:28011693
- AT4G13370 (serine/arginine repetitive matrix protein, putative (DUF936)): involved in, ISS
- AT5G27930 (Protein phosphatase 2C family protein): acts upstream of or within, IMP PMID:28011693
- ATK5 (kinesin 5): acts upstream of or within, IMP PMID:15659646
- AUG6 (HAUS augmin-like complex subunit): acts upstream of or within, IMP PMID:27121542 | involved in, IBA
- CLASP (CLIP-associated protein): involved in, IBA; IEA
- EDE1 (ENDOSPERM DEFECTIVE protein (DUF566)): acts upstream of or within, IMP PMID:19151224
- ERH3 (P-loop containing nucleoside triphosphate hydrolases superfamily protein): acts upstream of or within, IMP PMID:11169190 | involved in, IEA
- FASS (tonneau 2 (TON2)): acts upstream of or within, IMP PMID:11971138 | involved in, IMP PMID:11971138; IBA
- GIP1: acts upstream of or within, IMP PMID:22427335
- MOR1 (ARM repeat superfamily protein): acts upstream of or within, IMP PMID:11385579
- PLE (Microtubule associated protein (MAP65/ASE1) family protein): acts upstream of or within, IMP PMID:18263774 | involved in, IEA; IBA
- POR (C-CAP/cofactor C-like domain-containing protein): involved in, IMP PMID:10099932; IBA
- ROP2 (RHO-related protein from plants 2): acts upstream of or within, IMP PMID:15766531
- SKP1 (S phase kinase-associated protein 1): acts upstream of or within, IMP PMID:21775187
- TON1A (tonneau family protein): involved in, IMP PMID:18757558
- TON1B (tonneau 1b (TON1b)): involved in, IMP PMID:18757558
- TTN5 (ADP-ribosylation factor family protein): acts upstream of or within, TAS PMID:11959844
- TUA6 (Tubulin/FtsZ family protein): acts upstream of or within, IMP PMID:15998306 | involved in, IBA
- WVD2 (TPX2 (targeting protein for Xklp2) protein family): acts upstream of or within, IMP PMID:12586874 | involved in, IEA; IBA

Genes annotated directly: involved in, IBA (25):
- TUA2 (tubulin alpha-2 chain)
- AT3G01450 (ARM repeat superfamily protein)
- TUB2 (tubulin beta chain 2)
- TUB8 (tubulin beta 8)
- AT4G15830 (ARM repeat superfamily protein)
- TUA4 (tubulin alpha-4 chain)
- TUA5 (tubulin alpha-5)
- TUB6 (beta-6 tubulin)
- TUB5 (tubulin beta-5 chain)
- AT5G14790 (ARM repeat superfamily protein)
- TUB7 (tubulin beta-7 chain)
- RIP2 (ROP interactive partner 3)
- TUA3 (tubulin alpha-3)
- TUB3 (tubulin beta chain 3)
- TUB9 (tubulin beta-9 chain)
- TTN1 (ARM repeat superfamily protein)
- TUB1 (tubulin beta-1 chain)
- EDA34 (Calcium-binding EF-hand family protein)
- AT3G18530 (ARM repeat superfamily protein)
- AT3G25580 (Thioredoxin superfamily protein)
- TUA1 (alpha-1 tubulin)
- CEN2
- RIP3 (ROP interactive partner 4)
- TXND9 (thioredoxin-like/ATP-binding protein)
- TUB4 (tubulin beta chain 4)

Genes annotated directly: involved in, IEA; IBA (11):
AT1G54460 AT3G23090 ATMAP65-6 MAP65-1 MAP65-2 MAP65-4 MAP65-5 MAP65-7 MAP65-8 MAP65-9 WDL1

Genes annotated directly: involved in, IEA (9):
AT5G17410 AT5G18700 AT2G35880 AT1G20570 AT2G45500 emb1427 GCP4 AT3G43610 SPC98

Further genes annotated to more specific terms (119):
AT4G32330 POK2 TRM7 AUG4 NP2 AT3G21660 MMD1 AT5G27950 TRM6 AT4G18570 TRM8 PFD3 AT3G27120 AT4G21820 MPK4 ATK1 SP1L4 PUX4 AT3G56900 AT1G61780 AT3G45850 ATK3 TUBG1 SP1L5 AtCDC48C
GCP2 QWRF8 QWRF4 SP1L2 AT3G01015 SP1L3 FRA1 AT3G20150 PLP3a MPS1 EB1B PFD6 AUR1 AT5G16730 AT2G20616 PLP3b AUR2 AUR3 AT5G60930 AT2G21980 AUG3 PUX3 SCO3 AUG2 CDC48
JASON QWRF9 AT2G36200 CKL6 PFD1 AUG1 QWRF6 AT1G19835 SP1L1 MAP18 QWRF3 KINESIN-12B PAKRP1 GH9A1 RIC1 AT5G27550 PHS1 TES PCAP1 AT2G37420 QWRF2 NEK6 OFP1 AT5G37478 AT3G16060
OFP5 PS1 NEK5 EMB2804 AT2G28620 AtCDC48B SMG7 KICP-02 KINESIN-13A PFD5 ATK2 AUG5 EB1C AIP3 QWRF7 AT3G44050 PDF2 RAC3 SPR1 AT1G55550 AT5G44270 DWA3 AUG7 CESA6 PUX5
AT1G61000 AT5G15510 CSI1 MPK18 ZWI EB1a SPK1 AT5G07170 AT1G11160 AT5G23430 AT2G25480 NP3 TPX2 AT1G18550 Nek7 MPB2C GIP2 BRI1 AT5G08390
